BOD1
Homo sapiens, miEAA, NPInter mature

microRNAs (33):
- hsa-miR-1183
- hsa-miR-1231
- hsa-miR-1297
- hsa-miR-143-3p
- hsa-miR-1468-5p
- hsa-miR-187-3p
- hsa-miR-188-3p
- hsa-miR-192-3p
- hsa-miR-215-5p
- hsa-miR-26a-2-3p
- hsa-miR-26b-3p
- hsa-miR-29b-1-5p
- hsa-miR-3122
- hsa-miR-3137
- hsa-miR-3199
- hsa-miR-4256
- hsa-miR-4273
- hsa-miR-4303
- hsa-miR-4465
- hsa-miR-450b-3p
- hsa-miR-493-3p
- hsa-miR-495-3p
- hsa-miR-499a-3p
- hsa-miR-520d-3p
- hsa-miR-524-3p
- hsa-miR-548l
- hsa-miR-548n
- hsa-miR-548t-5p
- hsa-miR-5688
- hsa-miR-654-3p
- hsa-miR-664a-3p
- hsa-miR-892b
- hsa-miR-9-3p
